poly-purine tract binding (GO:0070717)
Danio rerio, FishEnrichr library GO Molecular Function 2018

Set type: genes annotated to a Gene Ontology molecular function

Genes (18):
- dazap1 (DAZ associated protein 1)
- hnrnpdl (heterogeneous nuclear ribonucleoprotein D like)
- LOC100001363
- LOC100538123
- LOC101882892
- LOC101885828
- LOC103909472
- LOC108179151
- LOC559538 (uncharacterized LOC559538)
- pabpc1a (poly(A) binding protein, cytoplasmic 1a)
- pabpc1l (poly(A) binding protein, cytoplasmic 1-like)
- pabpc4 (poly(A) binding protein, cytoplasmic 4 (inducible form))
- rbms1a (RNA binding motif, single stranded interacting protein 1a)
- rbms2a (RNA binding motif, single stranded interacting protein 2a)
- rbms2b (RNA binding motif, single stranded interacting protein 2b)
- rbms3 (RNA binding motif, single stranded interacting protein)
- zc3h14 (zinc finger CCCH-type containing 14)
- zgc:171310 (zgc:171310)
